hypoparathyroidism
Homo sapiens, Harmonizome dataset GeneRIF Biological Term Annotations

A parathyroid gland disease characterized by decreased function of parathyroid glands with underproduction of parathyroid hormone (PTH), leading to abnormally low ionized calcium levels in the blood. (Human Disease Ontology, DOID_11199)

Set type: biological term
Association: gene-biological term associations from literature-supported statements describing functions of genes
Measurement: association by literature curation

Genes (9):
- PTH (parathyroid hormone)
- GNA11 (G protein subunit alpha 11)
- CASR (calcium sensing receptor)
- GCM2 (GCM transcription factor 2)
- AP2S1 (adaptor related protein complex 2 subunit sigma 1)
- GATA3 (GATA binding protein 3)
- PTPN22 (protein tyrosine phosphatase non-receptor type 22)
- NLRP5 (NLR family pyrin domain containing 5)
- FGF23 (fibroblast growth factor 23)
